Transcription factor: NFATC1 (nuclear factor of activated T cells 1)
Species: Homo sapiens
Database: ChEA3 tissue library, innate immunity
Content: genes co-expressed with the factor in samples of this tissue

Co-expressed genes (300):
JDP2, MAP2K3, MMP9, FOSL1, NFKBIB, PHLDA2, PNP, HTRA3, SLC9B2, SLC4A2, PLK3, ZNF787, MED15, KIRREL2, TCIRG1, MAPK13, NPY4R, PPP2R2D, TMEM88, NFKBIE, SCARF1, IER3, ADRM1, CACNA2D4, REM1,
DOT1L, ANPEP, ANGPTL6, ZNF335, HGS, RILPL2, TRAF3, MAFK, EFHD2, MYH16, ICAM1, ACTN2, ICAM4, MOB2, MMP24OS, SLC39A13, SPHK1, PARVB, HYAL1, METRNL, KMO, RASL11A, UBALD2, THOP1, TNIP2,
GMEB2, TJAP1, AP5Z1, CCL3, RRAD, KXD1, PIM3, NINJ1, ZNF598, TOM1, AMPD3, PDGFB, UBE2J2, PLAUR, BTBD19, SLC43A3, CTSK, R3HDM4, DPH1, INSIG1, RABGEF1, CEBPB, DNAJB5, DVL1, SP6,
SIGLEC15, SRC, ATP6V0C, TMEM214, ANKLE2, SMG9, REXO1, YRDC, F3, EHD1, JMJD8, WBP2, EOGT, TRMT44, SERPINB8, VPS37C, DHX34, STX5, URGCP, MMP19, NPY4R2, HLX, CSF2, ARHGEF2, TICAM1,
STX4, SDC4, GMPPA, PLEKHM1, KIAA0040, C1orf159, KLHL21, MGAM, CC2D1B, EML3, FBRS, NANS, LCP2, NAA60, JUNB, IKBKG, PHLDB1, LRRC8E, B3GNT3, TNFAIP8, NFKB2, SPATA2, EMD, TMEM255B, CLEC11A,
RP11-465B22.3, KANK1, FIZ1, CANT1, CHMP4B, HM13, RP11-486B10.4, RAB1B, ELL2, ATG4D, GAK, GPSM3, TNIP1, ADGRE2, ZC3H12A, ADORA2A, GNA15, SH3BP2, ARHGDIA, ZBTB17, PPP1R12C, LIF, FERMT3, BCL3, EPOP,
IFNGR2, ELL, PPRC1, KCNN4, FXYD5, BMP1, TIMM8AP1, RHOG, SLCO4A1, ABC13-47656900H15.1, CCL3L3, SCN1B, CH507-9B2.9, GGT1, IRAK2, UBE2M, UBALD1, MPDU1, SPATA2L, DYRK3, RAB35, PUS1, CHRNA10, EMC10, DNAJB12,
CAPZB, N4BP3, RP11-134F2.8, PLEKHO1, ZNF513, SLC66A2, XIRP1, ESYT3, SPMIP3, GPR68, FAM107B, IRAK1, SCYL1, MAD2L1BP, GET3, HAUS8, UPP1, SDF4, LAMB3, AGAP3, PEDS1, MSC, RP11-456P18.2, NDUFB4P11, RNF175,
DTX2, ARAF, CXCL2, ADI1, UBE2S, MYO1D, CTDP1, NFKBIA, RILP, RP11-57B24.1, TMEM115, MSRA, ELMO3, ITGB3, ATAD3B, PIK3CB, MSANTD3, SPNS1, CCL4, RHBDD3, PNKP, RELB, MBOAT7, TPRA1, BCL7B,
USE1, MANBAL, FBXL12, EMP3, PDE4A, IL4R, SMTN, TTC4, PLEKHM2, RHOC, GPR84, ABCD1, C11orf68, ORAI1, ECM1, CLDN14, ARID5A, UFD1, TIMP1, ZNF526, AK5, PPIF, FKRP, CAPN15, MRPS24,
AC145212.2, MAP3K11, TEKT4P2, SNF8, SMOX, POMZP3, NFKBID, METTL1, SPI1, OAF, GNPTG, SLC35B2, PSMC1, ZBTB7A, RPTOR, MYDGF, RAB38, SQOR, ZNF414, BANP, PMM2, CXCL3, KLF9, CIAO2B, APBA3,
ZSWIM4, COPE, MRPS2, NAPA, BAMBI, MLLT6, SLC22A1, CISD3, MTF1, UBE2I, MROH1, SMIM3, TGIF1, HIVEP3, MAN2B1, WI2-1896O14.1, SLC2A6, YBX3, IDUA, ZFYVE28, RNASEK, SIRT6, PRKCD, NACC1, IAH1
